GOBP_POSITIVE_REGULATION_OF_ARTERY_MORPHOGENESIS
Homo sapiens, MSigDB 2026.2.Hs, GO biological process

positive regulation of artery morphogenesis

Exact source: GO:1905653

Members (5):
- AKT3 (AKT serine/threonine kinase 3)
- EDN1 (endothelin 1)
- MDK (midkine)
- NFATC3 (nuclear factor of activated T cells 3)
- RTN4 (reticulon 4)
